GO term: protein tyrosine kinase activity
Species: Xenopus laevis
Database: Gene Ontology annotations
Description: Catalysis of the reaction: ATP + a protein tyrosine = ADP + protein tyrosine phosphate.
Identifier: GO:0004713
Synonyms: protein-tyrosine kinase activity
Parent terms: is a protein kinase activity
Child terms with annotated genes: transmembrane receptor protein tyrosine kinase activity (76); non-membrane spanning protein tyrosine kinase activity (56); histone H2AXY142 kinase activity (2)
Aspect: molecular function
Evidence codes: IDA direct assay; IEA electronic annotation; ISS sequence or structural similarity

Genes annotated directly (4):
- igf1r.S (insulin like growth factor 1 receptor S homeolog): enables, IDA PMID:9492024; IEA; ISS
- dyrk1a.S (dual specificity tyrosine-(Y)-phosphorylation regulated kinase 1A S homeolog): enables, ISS; IEA
- wee2.L (WEE2 oocyte meiosis inhibiting kinase L homeolog): enables, IDA PMID:7749193; IEA
- insr.L (insulin receptor L homeolog): enables, IDA PMID:1847619; IEA

Genes annotated directly: enables, IEA (115):
abl1.S, abl2.L, abl2.S, axl.L, axl.S, baz1b.S, btk.L, csk.L, csk.S, ddr1.L, ddr1.S, ddr2.L, ddr2.S, ddr2l.S, dstyk.S, egfr.L, egfr.S, epha2.L, epha2.S, epha3.L, epha3.S, epha4.L, epha4.S, epha7.L, epha7.S,
ephb1.L, ephb1.S, ephb3.L, ephb3.S, ephb4.L, ephb4.S, erbb2.L, erbb2.S, erbb3.L, erbb3.S, erbb4.L, erbb4.S, fer.S, fes.L, fes.S, fgfr1.L, fgfr2.L, fgfr2.S, fgfr3.L, fgfr3.S, fgfr4.L, fgfr4.S, fgr.L, fgr.S, flt1.L,
flt4.L, flt4.S, frk.L, frk.S, fyn.L, fyn.S, hck.L, igf1r.L, insrr.L, insrr.S, jak1.L, jak1.S, jak2.L, kdr.L, kdr.S, kdrl.L, kit.L, kit.S, lck.L, lck.S, LOC108705066, lyn.L, lyn.S, map2k1.L, map2k4.L,
mertk.L, met.L, mst1r.L, mst1r.S, musk.S, ntrk1.L, ntrk2.L, ntrk2.S, ntrk3.L, pdgfra.L, pdgfra.S, pdgfrb.S, ptk2.L, ptk2.S, ptk2b.L, ptk2b.S, ret.S, src.L, src.S, srms.S, srpk2l.L, syk.L, syk.S, tec.L, tec.S,
tek.L, tek.S, tie1.L, tnk2.L, tnk2.S, tnk2l.L, tnk2l.S, tyk2.L, tyro3.L, wee1.L, wee1.S, wee2.S, yes1.L, zap70.L, zap70.S

Further genes annotated to more specific terms (19):
- ryk.L (receptor like tyrosine kinase L homeolog)
- flt1.S (fms-related tyrosine kinase 1 S homeolog)
- ryk.S (receptor like tyrosine kinase S homeolog)
- mtor.L (mechanistic target of rapamycin kinase L homeolog)
- pkdcc.S (protein kinase domain containing, cytoplasmic, gene 1 S homeolog)
- stk16.L (serine/threonine kinase 16 L homeolog)
- ror2.L (receptor tyrosine kinase like orphan receptor 2 L homeolog)
- styk1.S (serine/threonine/tyrosine kinase 1 S homeolog)
- nrp2.L (neuropilin 2 L homeolog)
- epha10.L (EPH receptor A10 L homeolog)
- pkdcc.L (protein kinase domain containing, cytoplasmic, gene 1 L homeolog)
- pkdcc.2.S (protein kinase domain containing, cytoplasmic S homeolog)
- pkdcc.2.L (protein kinase domain containing, cytoplasmic L homeolog)
- nrp2.S (neuropilin 2 S homeolog)
- melk.L (maternal embryonic leucine zipper kinase L homeolog)
- eif2ak3.S (eukaryotic translation initiation factor 2 alpha kinase 3 S homeolog)
- nrp1.L (neuropilin 1 L homeolog)
- insr.S (insulin receptor S homeolog)
- baz1b.L (bromodomain adjacent to zinc finger domain 1B L homeolog)
